Organism: Homo sapiens
Source: Harmonizome dataset TargetScan Predicted Conserved microRNA Targets
Set type: microRNA
Association: target gene-microRNA associations predicted using conserved miRNA seed sequences
Measurement: association by computational motif search

Genes (143):
NUDT11 DUSP13B MARS1 PRR14 MTMR4 SLC36A3 SLC6A1 MEX3C DTD2 MAGI2 NOVA1 SYNJ1 NREP MSANTD2 ACADL CCDC126 ULK3 HS3ST1 MEF2D EFNA3 ROBO2 FAM135B ARHGAP44 PCBP2 EBF3
GLTP NFIX WNT1 STIP1 CSF3 TACC2 PTPRK SPRY1 ANO1 CSRNP2 ATXN1L GAS6 ACSL6 TNS3 XYLT2 CCDC85C ARNT2 PDGFRA RBMS2 SDC2 PCDH1 BAHCC1 BEND4 TMEM167A TXNDC9
GRM5 XKR6 STAG2 PARP8 FBXL3 SOX9 MAP7D1 PXN SLC10A2 ADCY5 NISCH POU3F1 LMX1B RAB3IL1 ZNF217 SCN2A TMX3 NDFIP1 ADGRB2 CDV3 PCSK2 PPP4R4 PPARGC1B UBE3B PAPOLG
PAM BTG1 SEMA3F SRSF3 SYNPO2 DNAJC24 VPS54 CALN1 SLC6A14 COL4A3 RNF214 PHF21A BCL2L2 BDNF NHS SAMD12 ZC3H6 TMEM106A KCNK3 EN1 GRID1 BCL7A SHC3 ID3 GALK2
CLIP3 PHOX2B SLF2 UBE2G1 PAPPA NEUROG2 FEM1C SLC35F1 UBR1 GRB2 MRTFA RBFOX2 JAZF1 FAM53A DDHD1 PAX2 STON1 FZD3 CLCN4 SHANK3 SRSF1 SET MRPS25 ZC3H7B RAI1
NFIA KMT2D NCOA7 CELF3 MAP3K2 SPRY3 FOXJ1 MAPK10 RTL5 QKI DIO2 ASIC1 ZMIZ2 TRDMT1 MAFA RORA IGF2BP1 BEND3

Set: hsa-miR-3976
Link: http://www.targetscan.org/cgi-bin/targetscan/vert_70/targetscan.cgi?mirg=hsa-miR-3976
